Organism: Homo sapiens
Source: Harmonizome dataset HMDB Metabolites of Enzymes
Set type: metabolite
Association: protein-metabolite associations by manual literature curation
Measurement: association by literature curation

Genes (34):
- APOA1 (apolipoprotein A1)
- APOA4 (apolipoprotein A4)
- APOA5 (apolipoprotein A5)
- APOB (apolipoprotein B)
- APOC3 (apolipoprotein C3)
- APOE (apolipoprotein E)
- CD36 (CD36 molecule (CD36 blood group))
- CEL (carboxyl ester lipase)
- CES1 (carboxylesterase 1)
- CETP (cholesteryl ester transfer protein)
- CPT1A (carnitine palmitoyltransferase 1A)
- CPT1B (carnitine palmitoyltransferase 1B)
- CPT2 (carnitine palmitoyltransferase 2)
- DGAT1 (diacylglycerol O-acyltransferase 1)
- DGAT2 (diacylglycerol O-acyltransferase 2)
- LIPA (lipase A, lysosomal acid type)
- LIPC (lipase C, hepatic type)
- LIPE (lipase E, hormone sensitive type)
- LIPF (lipase F, gastric type)
- LIPG (lipase G, endothelial type)
- LPL (lipoprotein lipase)
- MGLL (monoglyceride lipase)
- MOGAT1 (monoacylglycerol O-acyltransferase 1)
- MOGAT2 (monoacylglycerol O-acyltransferase 2)
- MOGAT3 (monoacylglycerol O-acyltransferase 3)
- MTTP (microsomal triglyceride transfer protein)
- P4HB (prolyl 4-hydroxylase subunit beta)
- PLB1 (phospholipase B1)
- PNLIP (pancreatic lipase)
- PNLIPRP1 (pancreatic lipase related protein 1)
- PNLIPRP2 (pancreatic lipase related protein 2 (gene/pseudogene))
- PNPLA3 (patatin like domain 3, 1-acylglycerol-3-phosphate O-acyltransferase)
- PNPLA4 (patatin like domain 4, phospholipase and triacylglycerol lipase)
- SLC27A1 (solute carrier family 27 member 1)

Set: TG(22:6(4Z,7Z,10Z,13Z,16Z,19Z)/20:3n6/o-18:0)
Link: http://www.hmdb.ca/metabolites/HMDB55930
